Organism: Homo sapiens
Source: miEAA, miRTarBase mature

microRNAs (1):
hsa-miR-335-5p

microRNA set: 2022-03-08 00:00:00
